# Nr1d2 (nuclear receptor subfamily 1, group D, member 2)

Organism: Mus musculus
Source: DoRothEA, low-confidence levels D and E
Confidence scale: A (highest, curated) to E (lowest, predicted from motifs or co-expression)

Confidence E, positive mode of regulation (101):
- Aebp2 (AE binding protein 2)
- Aftph (aftiphilin)
- Arfrp1 (ARF related protein 1)
- Arhgap12 (Rho GTPase activating protein 12)
- Bhlhb9 (basic helix-loop-helix domain containing, class B9)
- Bhlhe41 (basic helix-loop-helix family, member e41)
- Bop1 (block of proliferation 1)
- Cdk2ap2 (cyclin dependent kinase 2 associated protein 2)
- Cep68 (centrosomal protein 68)
- Cfl1 (cofilin 1, non-muscle)
- Chd6 (chromodomain helicase DNA binding protein 6)
- Chic1 (cysteine-rich hydrophobic domain 1)
- Ciart (circadian associated repressor of transcription)
- Clasp2 (CLIP associating protein 2)
- Cpeb3 (cytoplasmic polyadenylation element binding protein 3)
- Crbn (cereblon)
- Crebl2 (cAMP responsive element binding protein-like 2)
- Crebrf (CREB3 regulatory factor)
- Creld2 (cysteine-rich with EGF-like domains 2)
- Dbp (D site albumin promoter binding protein)
- Dennd1b (DENN domain containing 1B)
- Dennd5b (DENN domain containing 5B)
- Dhx40 (DEAH-box helicase 40)
- Dstyk (dual serine/threonine and tyrosine protein kinase)
- Ece2 (endothelin converting enzyme 2)
- Eif5a (eukaryotic translation initiation factor 5A)
- Fam117b (family with sequence similarity 117, member B)
- Fbxl4 (F-box and leucine-rich repeat protein 4)
- Fmr1 (fragile X messenger ribonucleoprotein 1)
- Foxj2 (forkhead box J2)
- Gab1 (growth factor receptor bound protein 2-associated protein 1)
- Gmcl1 (germ cell-less, spermatogenesis associated 1)
- Gramd2b (GRAM domain containing 2B)
- Hlf (HLF transcription factor, PAR bZIP family)
- Hsd17b10 (hydroxysteroid (17-beta) dehydrogenase 10)
- Hsf2 (heat shock factor 2)
- Ifit2 (interferon-induced protein with tetratricopeptide repeats 2)
- Ing3 (inhibitor of growth family, member 3)
- Itprid2 (ITPR interacting domain containing 2)
- Jmy (junction-mediating and regulatory protein)
- Kat6b (K(lysine) acetyltransferase 6B)
- Kif13a (kinesin family member 13A)
- Klf11 (Kruppel-like transcription factor 11)
- Klhdc2 (kelch domain containing 2)
- Klhl25 (kelch-like 25)
- Lnx2 (ligand of numb-protein X 2)
- Lrp6 (low density lipoprotein receptor-related protein 6)
- Lyplal1 (lysophospholipase-like 1)
- Morc3 (microrchidia 3)
- Mrpl12 (mitochondrial ribosomal protein L12)
- Mt2 (metallothionein 2)
- Ncln (nicalin)
- Nedd1 (neural precursor cell expressed, developmentally down-regulated gene 1)
- Nek7 (NIMA (never in mitosis gene a)-related expressed kinase 7)
- Npas3 (neuronal PAS domain protein 3)
- Nr1d1 (nuclear receptor subfamily 1, group D, member 1)
- Nr3c1 (nuclear receptor subfamily 3, group C, member 1)
- Nr3c2 (nuclear receptor subfamily 3, group C, member 2)
- Nup188 (nucleoporin 188)
- Otud1 (OTU domain containing 1)
- Oxr1 (oxidation resistance 1)
- Pcmtd1 (protein-L-isoaspartate (D-aspartate) O-methyltransferase domain containing 1)
- Pde5a (phosphodiesterase 5A, cGMP-specific)
- Per3 (period circadian clock 3)
- Phf3 (PHD finger protein 3)
- Pitpnm1 (phosphatidylinositol transfer protein, membrane-associated 1)
- Pld6 (phospholipase D family member 6)
- Plekha5 (pleckstrin homology domain containing A5)
- Pold2 (polymerase (DNA directed), delta 2, regulatory subunit)
- Ppp2r5c (protein phosphatase 2, regulatory subunit B', gamma)
- Ptpn4 (protein tyrosine phosphatase, non-receptor type 4)
- Pum2 (pumilio RNA-binding family member 2)
- Rab33b (RAB33B, member RAS oncogene family)
- Rbm43 (RNA binding motif protein 43)
- Rnf13 (ring finger protein 13)
- Rnf139 (ring finger protein 139)
- Rnf38 (ring finger protein 38)
- Rrp9 (ribosomal RNA processing 9, U3 small nucleolar RNA binding protein)
- Sh3rf1 (SH3 domain containing ring finger 1)
- Slc12a2 (solute carrier family 12, member 2)
- Slc27a4 (solute carrier family 27 (fatty acid transporter), member 4)
- Slu7 (SLU7 splicing factor homolog (S. cerevisiae))
- Smad4 (SMAD family member 4)
- Srm (spermidine synthase)
- Stx7 (syntaxin 7)
- Tbc1d23 (TBC1 domain family, member 23)
- Tef (thyrotroph embryonic factor)
- Ubl3 (ubiquitin-like 3)
- Usp30 (ubiquitin specific peptidase 30)
- Wasl (WASP like actin nucleation promoting factor)
- Wdr48 (WD repeat domain 48)
- Wdsub1 (WD repeat, SAM and U-box domain containing 1)
- Yipf4 (Yip1 domain family, member 4)
- Zbtb44 (zinc finger and BTB domain containing 44)
- Zc3h6 (zinc finger CCCH type containing 6)
- Zfp148 (zinc finger protein 148)
- Zfp704 (zinc finger protein 704)
- Zfp780b (zinc finger protein 780B)
- Zfp790 (zinc finger protein 790)
- Zfpm2 (zinc finger protein, multitype 2)
- Zzz3 (zinc finger, ZZ domain containing 3)
